Gene list: C16orf80
Species: Homo sapiens
Database: Enrichr library BioPlex 2017
Set type: proteins that physically interact with the named protein or belong to its complex
Resource: http://bioplex.hms.harvard.edu/

Genes (12):
- CLASRP (CLK4 associating serine/arginine rich protein)
- RBM25 (RNA binding motif protein 25)
- TBC1D32 (TBC1 domain family member 32)
- FAM149B1 (family with sequence similarity 149 member B1)
- RABEPK (Rab9 effector protein with kelch motifs)
- PNN (pinin, desmosome associated protein)
- CDK20 (cyclin dependent kinase 20)
- ARL2BP (ARF like GTPase 2 binding protein)
- SPINDOC (spindlin interactor and repressor of chromatin binding)
- PRPF40A (pre-mRNA processing factor 40A)
- SFSWAP (splicing factor SWAP)
- RSRC1 (arginine and serine rich coiled-coil 1)
